GO term: positive regulation of hemoglobin biosynthetic process
Species: Rattus norvegicus
Database: Gene Ontology annotations
Description: Any process that activates or increases the frequency, rate or extent of the chemical reactions and pathways resulting in the formation of hemoglobin, an oxygen carrying, conjugated protein containing four heme groups and globin.
Identifier: GO:0046985
Synonyms: positive regulation of haemoglobin biosynthesis; positive regulation of haemoglobin biosynthetic process; positive regulation of hemoglobin anabolism; positive regulation of hemoglobin biosynthesis; positive regulation of hemoglobin formation; positive regulation of hemoglobin synthesis
Parent terms: is a positive regulation of macromolecule biosynthetic process; is a regulation of hemoglobin biosynthetic process; is a positive regulation of protein metabolic process
Regulates: positively regulates hemoglobin biosynthetic process
Aspect: biological process
Evidence codes: IDA direct assay; IEA electronic annotation; ISO sequence orthology; ISS sequence or structural similarity

Genes annotated directly (6):
- Abcb10 (ATP binding cassette subfamily B member 10): involved in, ISO
- Klf4 (KLF transcription factor 4): involved in, IEA; ISO
- Ldb1 (LIM domain binding 1): involved in, IEA; ISO
- Prmt1 (protein arginine methyltransferase 1): involved in, IDA PMID:23483889
- Slc25a37 (solute carrier family 25 member 37): involved in, ISS; ISO
- Slc6a9 (solute carrier family 6 member 9): involved in, IEA; ISO
